# desaturase

Organism: Homo sapiens
Source: Harmonizome dataset GeneRIF Biological Term Annotations
Set type: biological term
Association: gene-biological term associations from literature-supported statements describing functions of genes
Measurement: association by literature curation

Genes (16):
ABCA1 APOE CLN3 CRP DDIT3 DEGS1 FABP2 FADS1 FADS2 MGAT1 MIF MLXIPL PPARA PPARG SCD SREBF1
